Organism: Homo sapiens
Source: MSigDB 2026.2.Hs, GO biological process

Members (49):
- KIF5C (kinesin family member 5C)
- AP3B1 (adaptor related protein complex 3 subunit beta 1)
- KIFC2 (kinesin family member C2)
- BLOC1S5 (biogenesis of lysosomal organelles complex 1 subunit 5)
- KIF16B (kinesin family member 16B)
- NDEL1 (nudE neurodevelopment protein 1 like 1)
- PAFAH1B1 (platelet activating factor acetylhydrolase 1b regulatory subunit 1)
- MAP2K1 (mitogen-activated protein kinase kinase 1)
- DYNC1I1 (dynein cytoplasmic 1 intermediate chain 1)
- AP3S2 (adaptor related protein complex 3 subunit sigma 2)
- DTNBP1 (dystrobrevin binding protein 1)
- KIF3B (kinesin family member 3B)
- BLOC1S3 (biogenesis of lysosomal organelles complex 1 subunit 3)
- MAP2 (microtubule associated protein 2)
- VAMP7 (vesicle associated membrane protein 7)
- AP3M2 (adaptor related protein complex 3 subunit mu 2)
- HAP1 (huntingtin associated protein 1)
- KIF28P (kinesin family member 28, pseudogene)
- SNAPIN (SNAP associated protein)
- SYBU (syntabulin)
- TRAK2 (trafficking kinesin protein 2)
- BLOC1S6 (biogenesis of lysosomal organelles complex 1 subunit 6)
- BICDL2 (BICD family like cargo adaptor 2)
- STK11 (serine/threonine kinase 11)
- BLOC1S4 (biogenesis of lysosomal organelles complex 1 subunit 4)
- TRAK1 (trafficking kinesin protein 1)
- KIF13A (kinesin family member 13A)
- KIFAP3 (kinesin associated protein 3)
- KIF5A (kinesin family member 5A)
- BORCS5 (BLOC-1 related complex subunit 5)
- FYCO1 (FYVE and coiled-coil domain autophagy adaptor 1)
- BLOC1S1 (biogenesis of lysosomal organelles complex 1 subunit 1)
- CLN3 (CLN3 lysosomal/endosomal transmembrane protein, battenin)
- HTT (huntingtin)
- KIF1B (kinesin family member 1B)
- AP3M1 (adaptor related protein complex 3 subunit mu 1)
- RAB1A (RAB1A, member RAS oncogene family)
- AP3D1 (adaptor related protein complex 3 subunit delta 1)
- KIF3A (kinesin family member 3A)
- CDR2L (cerebellar degeneration related protein 2 like)
- AP3S1 (adaptor related protein complex 3 subunit sigma 1)
- KIF1C (kinesin family member 1C)
- KIF5B (kinesin family member 5B)
- NDE1 (nudE neurodevelopment protein 1)
- KIF1A (kinesin family member 1A)
- TRIM46 (tripartite motif containing 46)
- BLOC1S2 (biogenesis of lysosomal organelles complex 1 subunit 2)
- AP3B2 (adaptor related protein complex 3 subunit beta 2)
- BICDL1 (BICD family like cargo adaptor 1)

Set: GOBP_VESICLE_TRANSPORT_ALONG_MICROTUBULE
vesicle transport along microtubule
Exact source: GO:0047496
